microRNA set: Pycr1
Species: Mus musculus
Database: miEAA, miRTarBase mature

microRNAs (13):
- mmu-miR-10a-5p
- mmu-miR-10b-5p
- mmu-miR-1192
- mmu-miR-139-5p
- mmu-miR-3082-5p
- mmu-miR-339-5p
- mmu-miR-495-3p
- mmu-miR-5119
- mmu-miR-5135
- mmu-miR-582-5p
- mmu-miR-652-3p
- mmu-miR-665-3p
- mmu-miR-706
